Organism: Homo sapiens
Source: GenCC gene-disease validity submissions

Genes (2):
- OGG1 (8-oxoguanine DNA glycosylase): limited (autosomal dominant, PanelApp Australia) PMID:10987279 PMID:29305130
- RNF139 (ring finger protein 139): limited (autosomal dominant, PanelApp Australia) PMID:9689122

Shown not to apply (2):
- HNF1A (HNF1 homeobox A): no known disease relationship (unknown, Labcorp Genetics (formerly Invitae)) PMID:15649945
- RNF139 : no known disease relationship (unknown, Labcorp Genetics (formerly Invitae)) PMID:9689122

Disease: nonpapillary renal cell carcinoma
Identifier: MONDO:0007763
